KCNMA1-AS1
Homo sapiens, Enrichr library lncHUB lncRNA Co-Expression

Set type: genes whose expression correlates most with the named gene across public RNA-seq samples
Resource: https://amp.pharm.mssm.edu/lnchub/

Genes (100):
- MYOCD (myocardin)
- SPEG (striated muscle enriched protein kinase)
- MYLK (myosin light chain kinase)
- CACNA1H (calcium voltage-gated channel subunit alpha1 H)
- MRGPRF (MAS related GPR family member F)
- TPM1 (tropomyosin 1)
- SYNM (synemin)
- CFL2 (cofilin 2)
- CACNA1C (calcium voltage-gated channel subunit alpha1 C)
- LMOD1 (leiomodin 1)
- NIBAN1 (niban apoptosis regulator 1)
- TLN1 (talin 1)
- ADCY5 (adenylate cyclase 5)
- PARVA (parvin alpha)
- PIP5K1C (phosphatidylinositol-4-phosphate 5-kinase type 1 gamma)
- STON1-GTF2A1L (STON1-GTF2A1L readthrough)
- ITGA1 (integrin subunit alpha 1)
- CNN1 (calponin 1)
- DMPK (DM1 protein kinase)
- HSPB7 (heat shock protein family B (small) member 7)
- JPH2 (junctophilin 2)
- SLC2A4 (solute carrier family 2 member 4)
- FERMT2 (FERM domain containing kindlin 2)
- STON1 (stonin 1)
- TGFB1I1 (transforming growth factor beta 1 induced transcript 1)
- DIXDC1 (DIX domain containing 1)
- PGM5 (phosphoglucomutase 5)
- METTL24 (methyltransferase like 24)
- PDLIM7 (PDZ and LIM domain 7)
- INPP5A (inositol polyphosphate-5-phosphatase A)
- DMD (dystrophin)
- MAP3K20 (mitogen-activated protein kinase kinase kinase 20)
- PRUNE2 (prune homolog 2 with BCH domain)
- SYNPO2 (synaptopodin 2)
- KCNMB1 (potassium calcium-activated channel subfamily M regulatory beta subunit 1)
- FLNA (filamin A)
- ACTA2 (actin alpha 2, smooth muscle)
- POPDC1 (popeye domain cAMP effector 1)
- FOXN3 (forkhead box N3)
- ILK (integrin linked kinase)
- PRKG1 (protein kinase cGMP-dependent 1)
- IRAG1 (inositol 1,4,5-triphosphate receptor associated 1)
- DNAJB5 (DnaJ heat shock protein family (Hsp40) member B5)
- ABCC9 (ATP binding cassette subfamily C member 9)
- NEXN (nexilin F-actin binding protein)
- MSRB3 (methionine sulfoxide reductase B3)
- SVIL (supervillin)
- PDLIM3 (PDZ and LIM domain 3)
- IGSF9B (immunoglobulin superfamily member 9B)
- ATP2B4 (ATPase plasma membrane Ca2+ transporting 4)
- SMTN (smoothelin)
- SETBP1 (SET binding protein 1)
- RNF150 (ring finger protein 150)
- FBXL22 (F-box and leucine rich repeat protein 22)
- ACTG2 (actin gamma 2, smooth muscle)
- CALD1 (caldesmon 1)
- KANK2 (KN motif and ankyrin repeat domains 2)
- RBFOX2 (RNA binding fox-1 homolog 2)
- TSPAN2 (tetraspanin 2)
- MYH11 (myosin heavy chain 11)
- HSPB6 (heat shock protein family B (small) member 6)
- DSTN (destrin, actin depolymerizing factor)
- SLC8A1 (solute carrier family 8 member A1)
- FYCO1 (FYVE and coiled-coil domain autophagy adaptor 1)
- PPP1R12B (protein phosphatase 1 regulatory subunit 12B)
- PALLD (palladin, cytoskeletal associated protein)
- FOXP2 (forkhead box P2)
- FILIP1L (filamin A interacting protein 1 like)
- TNS1 (tensin 1)
- FOXF1 (forkhead box F1)
- FILIP1 (filamin A interacting protein 1)
- BAG2 (BAG cochaperone 2)
- CPED1 (cadherin like and PC-esterase domain containing 1)
- FAM13B (family with sequence similarity 13 member B)
- CSRP1 (cysteine and glycine rich protein 1)
- GTF2A1L (general transcription factor IIA subunit 1 like)
- DES (desmin)
- FLNC (filamin C)
- ASB2 (ankyrin repeat and SOCS box containing 2)
- PRICKLE2 (prickle planar cell polarity protein 2)
- SORBS1 (sorbin and SH3 domain containing 1)
- VCL (vinculin)
- TACR2 (tachykinin receptor 2)
- KCNMA1 (potassium calcium-activated channel subfamily M alpha 1)
- NRXN3 (neurexin 3)
- NDE1 (nudE neurodevelopment protein 1)
- SLMAP (sarcolemma associated protein)
- EML1 (EMAP like 1)
- RBPMS2 (RNA binding protein, mRNA processing factor 2)
- PLN (phospholamban)
- ANTXR2 (ANTXR cell adhesion molecule 2)
- LPP (LIM domain containing preferred translocation partner in lipoma)
- PPP1R12A (protein phosphatase 1 regulatory subunit 12A)
- PDZRN3 (PDZ domain containing ring finger 3)
- PCSK7 (proprotein convertase subtilisin/kexin type 7)
- POPDC2 (popeye domain cAMP effector 2)
- RAB23 (RAB23, member RAS oncogene family)
- MYL9 (myosin light chain 9)
- CHRM2 (cholinergic receptor muscarinic 2)
- DACT3 (dishevelled binding antagonist of beta catenin 3)
